GO term: histone H2A reader activity
Species: Saccharomyces cerevisiae S288C
Database: Gene Ontology annotations
Description: A histone reader that specifically binds either to an unmodified histone H2A or a form modified by a post-translational modification on a specific residue. The most common PTMs on histones are methylation, acetylation and phosphorylation.
Identifier: GO:0140054
Synonyms: histone H2A reader
Parent terms: is a histone reader activity
Aspect: molecular function
Evidence codes: IDA direct assay

Genes annotated directly (1):
- STH1 (RSC chromatin remodeling complex ATPase subunit STH1): enables, IDA PMID:20126658
